DEFA1B (Homo sapiens): relations recorded in curated interaction databases

DEFA1B interacts with ABHD17B (IntAct/BioGRID) [PMID 28514442, 33961781]; ACE2 (BioGRID) [PMID 35792074]; ADAM17 (BioGRID) [PMID 33961781]; ARSB (IntAct/BioGRID) [PMID 28514442, 33961781]; ARSK (IntAct/BioGRID) [PMID 28514442]; BCHE (IntAct/BioGRID) [PMID 28514442, 33961781]; BMP1 (IntAct/BioGRID) [PMID 28514442, 33961781]; BTRC (BioGRID) [PMID 36199071]; C1QB (HPRD) [PMID 9444979]; CACHD1 (BioGRID) [PMID 33961781]; CACNA2D1 (IntAct/BioGRID) [PMID 28514442, 33961781]; CACNA2D2 (IntAct/BioGRID) [PMID 28514442, 33961781]; CCR1 (BioGRID) [PMID 33961781]; CEMIP2 (IntAct/BioGRID) [PMID 28514442, 33961781]; CHRNA5 (IntAct/BioGRID) [PMID 28514442, 33961781]; CHST10 (BioGRID) [PMID 33961781]; CILP2 (IntAct/BioGRID) [PMID 28514442, 33961781]; CNPY3 (IntAct/BioGRID) [PMID 28514442, 33961781]; CNTNAP3 (IntAct/BioGRID) [PMID 28514442, 33961781]; COCH (IntAct/BioGRID) [PMID 28514442, 33961781]; COL14A1 (IntAct/BioGRID) [PMID 28514442, 33961781]; COL18A1 (IntAct/BioGRID) [PMID 28514442, 33961781]; COL6A1 (IntAct/BioGRID) [PMID 28514442, 33961781]; CPD (IntAct/BioGRID) [PMID 28514442, 33961781]; CTBS (IntAct/BioGRID) [PMID 28514442, 33961781].
DEFA1B interacts with CTSF (IntAct/BioGRID) [PMID 28514442, 33961781]; CTSV (IntAct/BioGRID) [PMID 28514442]; DEFA3 (HPRD) [PMID 2006422]; DYNLL1 (IntAct/BioGRID) [PMID 20360068]; EDEM3 (IntAct/BioGRID) [PMID 28514442, 33961781]; EEF2 (IntAct/BioGRID) [PMID 28514442, 33961781]; EGFR (IntAct/BioGRID) [PMID 28514442]; ENPP1 (BioGRID) [PMID 33961781]; ERAP1 (IntAct/BioGRID) [PMID 28514442, 33961781]; ERO1A (BioGRID) [PMID 33961781]; FBLN1 (IntAct/BioGRID) [PMID 28514442, 33961781]; FBXO4 (IntAct/BioGRID) [PMID 28514442]; FSTL1 (IntAct/BioGRID) [PMID 28514442]; GALNS (IntAct/BioGRID) [PMID 28514442]; GRN (IntAct/BioGRID) [PMID 28514442, 33961781]; GSK3B (IntAct/BioGRID) [PMID 21900206]; HS6ST1 (IntAct/BioGRID) [PMID 28514442, 33961781]; IGFBP2 (IntAct/BioGRID) [PMID 28514442, 33961781]; IGSF3 (IntAct/BioGRID) [PMID 28514442, 33961781]; IRAK2 (IntAct) [PMID 32707033]; ITGA5 (BioGRID) [PMID 33961781]; ITGA7 (IntAct/BioGRID) [PMID 28514442, 33961781]; ITGAV (IntAct/BioGRID) [PMID 28514442, 33961781]; KLK10 (BioGRID) [PMID 33961781]; KPNA4 (IntAct) [PMID 22810585].
DEFA1B interacts with LAMA3 (IntAct/BioGRID) [PMID 28514442, 33961781]; LAMA5 (IntAct/BioGRID) [PMID 28514442, 33961781]; LAMB1 (IntAct/BioGRID) [PMID 28514442, 33961781]; LAMB2 (IntAct/BioGRID) [PMID 28514442, 33961781]; LDLR (IntAct/BioGRID) [PMID 28514442]; LGMN (IntAct/BioGRID) [PMID 28514442, 33961781]; LIFR (IntAct/BioGRID) [PMID 28514442, 33961781]; LOXL2 (IntAct/BioGRID) [PMID 28514442, 33961781]; LRFN3 (IntAct/BioGRID) [PMID 28514442]; LRIG1 (BioGRID) [PMID 33961781]; LRP12 (IntAct/BioGRID) [PMID 28514442, 33961781]; MAN2A2 (IntAct/BioGRID) [PMID 28514442]; MANBA (IntAct/BioGRID) [PMID 28514442, 33961781]; MCMBP (IntAct/BioGRID) [PMID 28514442, 33961781]; MICA (IntAct/BioGRID) [PMID 28514442]; MOXD1 (IntAct/BioGRID) [PMID 28514442]; MYC (BioGRID) [PMID 35013218]; NID2 (IntAct/BioGRID) [PMID 28514442, 33961781]; NOTCH3 (IntAct/BioGRID) [PMID 28514442, 33961781]; NPC2 (IntAct/BioGRID) [PMID 28514442, 33961781]; NPTX1 (IntAct/BioGRID) [PMID 28514442]; NRP2 (IntAct/BioGRID) [PMID 28514442]; NXPH4 (IntAct/BioGRID) [PMID 28514442, 33961781]; PFDN1 (IntAct/HPRD) [PMID 16169070]; PLAT (IntAct/BioGRID) [PMID 28514442, 33961781].
DEFA1B interacts with PLB1 (IntAct/BioGRID) [PMID 28514442]; PLXNA1 (IntAct/BioGRID) [PMID 28514442, 33961781]; PLXNA2 (IntAct/BioGRID) [PMID 28514442, 33961781]; PLXNB2 (IntAct/BioGRID) [PMID 28514442, 33961781]; PPP2R2B (BioGRID) [PMID 33961781]; PPP3CA (IntAct/BioGRID) [PMID 28514442, 33961781]; PPP3CB (IntAct/BioGRID) [PMID 28514442, 33961781]; PPP3CC (IntAct/BioGRID) [PMID 28514442, 33961781]; PPP3R1 (IntAct/BioGRID) [PMID 28514442, 33961781]; PRADC1 (IntAct/BioGRID) [PMID 28514442, 33961781]; PXDN (IntAct/BioGRID) [PMID 28514442, 33961781]; RBBP8 (BioGRID) [PMID 26387952]; ROCK2 (IntAct) [PMID 32707033]; SCARB1 (IntAct/BioGRID) [PMID 28514442, 33961781]; SERPINF2 (HPRD) [PMID 7873202]; SLCO1A2 (BioGRID) [PMID 28514442, 33961781]; SLIT2 (IntAct/BioGRID) [PMID 28514442, 33961781]; SMOC1 (IntAct/BioGRID) [PMID 28514442, 33961781]; SNW1 (BioGRID) [PMID 33961781]; SRPK1 (IntAct) [PMID 32707033]; ST3GAL4 (BioGRID) [PMID 33961781]; SULF2 (IntAct/BioGRID) [PMID 28514442, 33961781]; SUSD1 (IntAct/BioGRID) [PMID 28514442, 33961781]; TEX14 (IntAct) [PMID 32707033]; TGFB1 (IntAct/BioGRID) [PMID 28514442, 33961781].
DEFA1B interacts with TGFBR3 (IntAct/BioGRID) [PMID 28514442, 33961781]; TIMP3 (IntAct/BioGRID) [PMID 28514442]; TJP1 (IntAct/BioGRID) [PMID 28514442, 33961781]; TKFC (IntAct/BioGRID) [PMID 28514442, 33961781]; TMEM131 (IntAct/BioGRID) [PMID 28514442, 33961781]; TMEM132A (IntAct/BioGRID) [PMID 28514442, 33961781]; TMEM67 (IntAct/BioGRID) [PMID 28514442, 33961781]; TTC13 (BioGRID) [PMID 33961781]; TTC17 (IntAct/BioGRID) [PMID 28514442]; UBE3D (IntAct/BioGRID) [PMID 28514442, 33961781]; UBQLN2 (IntAct/BioGRID) [PMID 32296183]; WNT5A (IntAct/BioGRID) [PMID 28514442, 33961781]; ZNF16 (IntAct) [PMID 21874239].